# regulation of nitric oxide biosynthetic process

Organism: Mus musculus
Source: Gene Ontology annotations
Aspect: biological process
Evidence codes: IDA direct assay; IEA electronic annotation; IGI genetic interaction; IMP mutant phenotype; ISO sequence orthology

Any process that modulates the frequency, rate or extent of the chemical reactions and pathways resulting in the formation of nitric oxide.

Genes annotated directly (12):
- Sirpb1b (signal-regulatory protein beta 1B): involved in, IEA
- Sirpb1a (signal-regulatory protein beta 1A): involved in, IEA
- Sirpb1c (signal-regulatory protein beta 1C): involved in, IEA
- Npy (neuropeptide Y): involved in, ISO; IEA
- Cx3cr1 (C-X3-C motif chemokine receptor 1): involved in, IGI with UniProtKB:P05067 (occurs in microglial cell; part of cellular response to lipopolysaccharide) PMID:23499256
- Nosip (nitric oxide synthase interacting protein): involved in, IEA; ISO
- Cd47 (CD47 antigen (Rh-related antigen, integrin-associated signal transducer)): involved in, IDA (occurs in macrophage; part of cellular response to lipopolysaccharide) PMID:16055727
- Igf1 (insulin-like growth factor 1): acts upstream of or within, IMP PMID:21677284
- Acvr2a (activin receptor IIA): acts upstream of or within, IMP (regulates nitric oxide biosynthetic process) PMID:16093358
- Sirpa (signal-regulatory protein alpha): involved in, ISO; IEA
- Jak2 (Janus kinase 2): involved in, ISO; IEA
- Rac1 (Rac family small GTPase 1): involved in, ISO

Further genes annotated to more specific terms (71):
- Clec7a (C-type lectin domain family 7, member a)
- Akt1 (Akt serine/threonine kinase 1)
- Pik3cb (phosphatidylinositol-4,5-bisphosphate 3-kinase catalytic subunit beta)
- Oprm1 (opioid receptor, mu 1)
- Smad3 (SMAD family member 3)
- Gimap3 (GTPase, IMAP family member 3)
- Mtor (mechanistic target of rapamycin kinase)
- Ticam1 (TIR domain containing adaptor molecule 1)
- Rgn (regucalcin)
- Tspo (translocator protein)
- Hrh1 (histamine receptor H1)
- Il6 (interleukin 6)
- Il10 (interleukin 10)
- Clu (clusterin)
- Zc3h12a (zinc finger CCCH type containing 12A)
- Ddah1 (dimethylarginine dimethylaminohydrolase 1)
- Ulbp1 (UL16 binding protein 1)
- Agxt2 (alanine-glyoxylate aminotransferase 2)
- Klf4 (Kruppel-like transcription factor 4 (gut))
- Klrk1 (killer cell lectin-like receptor subfamily K, member 1)
- Ptx3 (pentraxin related gene)
- Klf2 (Kruppel-like transcription factor 2 (lung))
- Ass1 (argininosuccinate synthetase 1)
- Tlr4 (toll-like receptor 4)
- Arg2 (arginase type II)
- Tlr6 (toll-like receptor 6)
- Agt (angiotensinogen)
- Esr1 (estrogen receptor 1 (alpha))
- Ptgs2 (prostaglandin-endoperoxide synthase 2)
- Aox1 (aldehyde oxidase 1)
- Atp2b4 (ATPase, Ca++ transporting, plasma membrane 4)
- Trpv1 (transient receptor potential cation channel, subfamily V, member 1)
- Tlr2 (toll-like receptor 2)
- Ifng (interferon gamma)
- Icam1 (intercellular adhesion molecule 1)
- Tnf (tumor necrosis factor)
- Insr (insulin receptor)
- Jak3 (Janus kinase 3)
- Hsp90aa1 (heat shock protein 90, alpha (cytosolic), class A member 1)
- Dnm2 (dynamin 2)
- Sod2 (superoxide dismutase 2, mitochondrial)
- Nfatc3 (nuclear factor of activated T cells, cytoplasmic, calcineurin dependent 3)
- Dynll1 (dynein light chain LC8-type 1)
- Epor (erythropoietin receptor)
- Tlr5 (toll-like receptor 5)
- Cd36 (CD36 molecule)
- Ptk2b (PTK2 protein tyrosine kinase 2 beta)
- Cpeb1 (cytoplasmic polyadenylation element binding protein 1)
- Ptgis (prostaglandin I2 (prostacyclin) synthase)
- Khsrp (KH-type splicing regulatory protein)
- Aif1 (allograft inflammatory factor 1)
- H2-M3 (histocompatibility 2, M region locus 3)
- Gimap5 (GTPase, IMAP family member 5)
- Gla (galactosidase, alpha)
- Apoe (apolipoprotein E)
- Hsp90ab1 (heat shock protein 90 alpha (cytosolic), class B member 1)
- Il4 (interleukin 4)
- Wdr35 (WD repeat domain 35)
- Crp (C-reactive protein, pentraxin-related)
- Akt2 (Akt serine/threonine kinase 2)
- Rock2 (Rho-associated coiled-coil containing protein kinase 2)
- Raet1b (retinoic acid early transcript beta)
- Cav1 (caveolin 1, caveolae protein)
- Smpd3 (sphingomyelin phosphodiesterase 3, neutral)
- Il1b (interleukin 1 beta)
- Itgb2 (integrin beta 2)
- Acp5 (acid phosphatase 5, tartrate resistant)
- Pkd2 (polycystin 2, transient receptor potential cation channel)
- Sigmar1 (sigma non-opioid intracellular receptor 1)
- Asl (argininosuccinate lyase)
- App (amyloid beta precursor protein)

Identifier: GO:0045428
Synonyms: regulation of nitric oxide anabolism; regulation of nitric oxide biosynthesis; regulation of nitric oxide formation; regulation of nitric oxide synthesis
Parent terms: is a regulation of biosynthetic process; is a regulation of nitric oxide metabolic process
Regulates: regulates nitric oxide biosynthetic process
Child terms with annotated genes: negative regulation of nitric oxide biosynthetic process (21); positive regulation of nitric oxide biosynthetic process (52)
